Organism: Homo sapiens
Source: Enrichr library GTEx Tissues V8 2023
Set type: genes expressed above or below average in a tissue or tissue sample
Resource: https://gtexportal.org/home/

Up-regulated or higher (100):
AMER2, ANKRD66, APC, ASTL, B3GAT2, C1QL2, C1QTNF9B, C7orf57, C8orf34, CABP7, CACNG8, CAPS, CAPSL, CERCAM, CFAP157, CFAP161, CFAP52, CFAP73, CHST6, CIMIP5, CNDP1, CNIH2, CNP, CNTN2, CRB2,
DNAH9, DSCAML1, DYDC2, ENKUR, ENO4, EPHA5, FEZF2, FIBCD1, FNDC7, FOXJ1, FRMPD2, GPR37, GPR62, GPRC5B, GRIA1, HHIP, HIPK2, HRK, HTR1A, KCNG2, KCNH8, KHDC3L, KIAA2012, KIF6, KLHL32,
KRTAP25-1, LY6H, MAS1, MKRN3, MOG, MTURN, MYRF, NEK5, NEUROD6, NEUROG3, NKX6-2, NPTXR, NSMF, NTS, OLIG1, OLIG2, OMG, OPALIN, OR12D1, OR12D2, OR4F16, OR4F29, PAIP2B, PDE6B, PIP4K2A,
PPM1E, PRKCG, PRR18, PSRC1, PTRH1, QDPR, RAPGEF4, RTP5, SDR42E2, SHTN1, SLC47A2, SLCO1A2, SPAG8, SPOCK3, STOML3, SYTL5, TMEM144, TMEM151A, TMEM235, TMEM278, TMTC4, TNR, TTLL9, TTYH2, WDR49

Gene list: Brain - Hippocampus Male 70-79
